Disease: refractive error
Species: Rattus norvegicus
Database: Rat Genome Database disease ontology annotations
Description: Deviations from the average or standard indices of refraction of the eye through its dioptric or refractive apparatus.
Identifier: DOID:9835
Synonyms: ametropia; ametropias; refractive disorder; refractive disorders; refractive errors
Parent terms: is a eye disease
Child terms with annotated genes: astigmatism (113); myopia (555); anisometropia (9); hyperopia (572)
Further genes annotated only to more specific terms: 920
Evidence codes: ISO sequence orthology

Genes annotated directly (3):
- Gjd2 (gap junction protein, delta 2): ISO from CTD PMID:20835239
- Actc1 (actin, alpha, cardiac muscle 1): ISO from CTD PMID:20835239
- Rasgrf1 (RAS protein-specific guanine nucleotide-releasing factor 1): ISO from CTD PMID:20835236
